Organism: Rattus norvegicus
Source: Gene Ontology annotations
Aspect: biological process
Evidence codes: IEA electronic annotation; ISO sequence orthology

Genes annotated directly (2):
- Chmp3 (charged multivesicular body protein 3): involved in, IEA; ISO
- Rufy4 (RUN and FYVE domain containing 4): involved in, IEA; ISO

GO term: multivesicular body-lysosome fusion
The organelle membrane fusion process in which the membrane of a multivesicular body fuses with a lysosome to create a hybrid organelle.
Identifier: GO:0061763
Synonyms: fusion of multivesicular body to lysosome; fusion of MVB to lysosome; MVB-lysosome fusion
Parent terms: is a vesicle fusion; is a lysosomal membrane organization; part of endosome to lysosome transport via multivesicular body sorting pathway
